Organism: Mus musculus
Source: Mouse Genome Informatics, Mammalian Phenotype annotations of single-gene genotypes

Genes whose perturbation gives this phenotype (1):
- Tars3 (threonyl-tRNA synthetase 3): Tars3<em1Smoc>/Tars3<em1Smoc> PMID:37059185

Further genes annotated to more specific terms (51):
- Acbd5 (acyl-Coenzyme A binding domain containing 5)
- Ager (advanced glycosylation end product-specific receptor)
- Ano5 (anoctamin 5)
- Bbln (bublin coiled coil protein)
- Ccdc154 (coiled-coil domain containing 154)
- Ciita (class II transactivator)
- Clcn7 (chloride channel, voltage-sensitive 7)
- Clec11a (C-type lectin domain family 11, member a)
- Col1a1 (collagen, type I, alpha 1)
- Cxxc5 (CXXC finger 5)
- Dpp3 (dipeptidylpeptidase 3)
- F2r (coagulation factor II thrombin receptor)
- Fgfr3 (fibroblast growth factor receptor 3)
- Gas5 (growth arrest specific 5)
- Gna11 (guanine nucleotide binding protein, alpha 11)
- Gt(ROSA)26Sor (gene trap ROSA 26, Philippe Soriano)
- Gulp1 (GULP, engulfment adaptor PTB domain containing 1)
- Ibsp (integrin binding sialoprotein)
- Idh2 (isocitrate dehydrogenase 2 (NADP+), mitochondrial)
- Idua (iduronidase, alpha-L)
- Ifitm5 (interferon induced transmembrane protein 5)
- Itln1 (intelectin 1 (galactofuranose binding))
- Lgals3 (lectin, galactose binding, soluble 3)
- Lrp4 (low density lipoprotein receptor-related protein 4)
- Mecom (MDS1 and EVI1 complex locus)
- Mir185 (microRNA 185)
- Mir188 (microRNA 188)
- Nbr1 (NBR1, autophagy cargo receptor)
- Notch2 (notch 2)
- Pcdh7 (protocadherin 7)
- Plekhm1 (pleckstrin homology and RUN domain containing M1)
- Pls3 (plastin 3 (T-isoform))
- Ppib (peptidylprolyl isomerase B)
- Rin3 (Ras and Rab interactor 3)
- Runx2 (runt related transcription factor 2)
- Selenow (selenoprotein W)
- Sfrp4 (secreted frizzled-related protein 4)
- Slc24a3 (solute carrier family 24 (sodium/potassium/calcium exchanger), member 3)
- Slc39a14 (solute carrier family 39 (zinc transporter), member 14)
- Snx10 (sorting nexin 10)
- Socs2 (suppressor of cytokine signaling 2)
- Son (Son DNA binding protein)
- Spon1 (spondin 1, (f-spondin) extracellular matrix protein)
- Sqstm1 (sequestosome 1)
- Tead3 (TEA domain family member 3)
- Terc (telomerase RNA component)
- Tm4sf19 (transmembrane 4 L six family member 19)
- Tmem18 (transmembrane protein 18)
- Tnfrsf11a (tumor necrosis factor receptor superfamily, member 11a, NFKB activator)
- Tnfsf14 (tumor necrosis factor (ligand) superfamily, member 14)
- Zfp467 (zinc finger protein 467)

Phenotype: abnormal bone trabecular spacing
any deviation in the amount of space between trabeculae in cancellous bone
Identifier: MP:0013629
Parent terms: is a abnormal trabecular bone morphology
Child terms with annotated genes: increased bone trabecular spacing (25); decreased bone trabecular spacing (27)
